Organism: Homo sapiens
Source: Harmonizome dataset PFOCR Pathway Figure Associations 2023
Set type: pathway

Genes (11):
EDA, EDAR, EDARADD, EGF, EGFR, FGF8, RELA, SHH, TGFA, TRAF2, TRAF6

Set: PMC2700095__F10
Alternative kinetic model incorporating unknown transcription factor (TFx) activation by Eda/Edar signaling (Pathway Figure Optical Character Recognition, )
Study: PMC2700095
Link: https://pfocr.wikipathways.org/figures/PMC2700095__F10.html
